GO term: lung-associated mesenchyme development
Species: Canis lupus familiaris
Database: Gene Ontology annotations
Description: The biological process whose specific outcome is the progression of a lung-associated mesenchyme from an initial condition to its mature state. This process begins with the formation of lung-associated mesenchyme and ends with the mature structure. Lung-associated mesenchyme is the tissue made up of loosely connected mesenchymal cells in the lung.
Identifier: GO:0060484
Synonyms: lung mesenchyme development; pulmonary mesenchyme development
Parent terms: is a mesenchyme development; part of lung development
Aspect: biological process
Evidence codes: IEA electronic annotation

Genes annotated directly (1):
- WNT11 (Wnt family member 11): involved in, IEA
